Cell type: Epithelial cells, Mandibular arch
Species: Mus musculus
Database: singleCellBase
Papers: Hedgehog signaling patterns the oral-aboral axis of the mandibular arch
Tissue: Mandibular arch

Markers, PMID 30638444 (1):
Epcam
